Organism: Homo sapiens
Source: Harmonizome dataset GeneRIF Biological Term Annotations
Set type: biological term
Association: gene-biological term associations from literature-supported statements describing functions of genes
Measurement: association by literature curation

Genes (266):
DBT, GYS1, CLDN1, ADH1A, PLAUR, ALDH1B1, CYP17A1, VDR, IL18, BDH2, BOLA3, BECN1, ACAD9, SIAH2, B2M, GCDH, SNAI1, ALDH1A3, GPT, NR1H4, CD40LG, MDH1, TNF, BCKDHA, TYMS,
RARB, SRSF3, DLX3, VHL, SDHA, AKR1B1, LDHD, PDIA6, JAK2, HSD17B2, TRAP1, LDHB, SDHAF2, CKBE, DPYD, PHGDH, PPARA, ADA, HSD3B2, APP, ADHFE1, CEBPA, UGT1A1, GSK3B, MTR,
RELA, PDK4, DLST, GATA2, RDH10, DLD, CRYAB, PPARG, HNF1A, ACSM1, CRH, SNCA, CYP11B2, HBB, MAPK3, TWIST1, GLUD2, PTGER2, CASP8, EPAS1, CYBB, HADHA, KAT2B, MIR375, NR2F1,
NOX4, GAPDHS, UCP3, ALDH1L1, HSD17B3, CNTNAP2, COMT, NFU1, AKR1C1, AKT2, PDK2, DMGDH, SDHB, GSR, RBP1, ETFDH, UGDH, HSD17B7, ALDH5A1, PLEK, PRNP, PDCD1, ADRB3, CEBPB, IMPDH1,
PPARD, CD44, HIF1A, SDHD, PRKCZ, AASDH, HSD11B1, MAPT, PTH, IDH2, UMPS, PLAGL1, RDH16, MT-ND1, L2HGDH, HOXA10, PDK3, BCKDHB, RHO, TYMP, HSD17B6, ACAT1, HSD17B10, ZEB1, ADH1B,
HSD17B8, LVRN, WWOX, PDHX, SORD, ADH5, MTHFD2, CTNNB1, HDAC2, SRC, TNFRSF9, G6PD, ACADS, CSTB, CD24, ACADM, LDHA, HPGD, AKR1C2, HNF4A, PDHB, MB, MIR210, HADHB, GABBR1,
SIRT4, NR1H3, MYC, TPPP, ALDH16A1, CCN1, MT-ND2, ICAM3, LDHAP1, MIR27A, SPG21, BCKDK, ALDH3B1, AHR, MAPK1, ACADSB, NR4A1, IVD, MIR27B, HSD11B2, IDH1, HOXA9, CTBP1, FOXM1, ALDH2,
AKR1C4, XDH, LCN2, MTHFR, NQO1, GLUD1, OGDH, ISCU, MST1, FRA1E, PREP, ADRA2B, DLAT, CYP24A1, ZNF214, GLA, DHRS3, DHODH, SIRT3, ALDH4A1, DHRS9, PPARGC1A, PRODH, PROM1, MAOB,
VEGFA, ESRRG, ADH4, ARID1B, HSD17B12, INS, IDH3B, SIAH1, H6PD, ADH1C, SDHC, CLEC4M, ENO1, HNF4G, AR, TP53, D2HGDH, ESR2, SP1, NOX5, FOXO1, MUC5AC, HSD17B11, IMPDH2, HSD17B4,
AADAC, MTHFD1, PGD, SLC2A1, CYB5A, NR3C2, MIR34A, HADH, GAPDH, DRD2, LEP, ALDH1A1, ALDH7A1, PTGS2, HSD3B1, STS, TERT, ACADL, AKR1C3, XPO1, SLC22A5, MMP7, PDHA1, GPD1, HK2,
SP3, CD209, ISL1, MDH2, GSTA3, NSDHL, PDK1, PDP1, HSD17B1, CYBA, CYP2E1, HSDL1, SERPINB3, ACADVL, MDM2, ALDH3A2

Gene list: dehydrogenase
